Disease: asphyxiating thoracic dystrophy 1
Species: Xenopus tropicalis
Database: Alliance of Genome Resources disease annotations
Description: An asphyxiating thoracic dystrophy associated with variation in the region 15q13.
Identifier: DOID:0110085
Synonyms: asphyxiating thoracic chondrodystrophy; asphyxiating thoracic dysplasia; ATD1; chondroectodermal dysplasia-like syndrome; infantile thoracic dystrophy; short-rib thoracic dysplasia 1 with or without polydactyly
Parent terms: is a asphyxiating thoracic dystrophy; is a autosomal recessive disease; is a Ellis-Van Creveld syndrome
Evidence codes: IEA electronic annotation

Associated genes (1):
- ift140 (intraflagellar transport 140): implicated via orthology, IEA based on Ift140 (Mmu)
